Organism: Dictyostelium discoideum
Source: Gene Ontology annotations
Aspect: molecular function
Evidence codes: IEA electronic annotation

Genes annotated directly (1):
- coq6 (hypothetical protein): enables, IEA

GO term: 4-hydroxy-3-all-trans-polyprenylbenzoate oxygenase activity
Catalysis of the reaction: 4-hydroxy-3-all-trans-polyprenylbenzoate + 2 H+ + O2 + 2 reduced [2Fe-2S]-[ferredoxin] = 3,4-dihydroxy-5-all-trans-polyprenylbenzoate + H2O + 2 oxidized [2Fe-2S]-[ferredoxin].
Identifier: GO:0106364
Parent terms: is a oxidoreductase activity, acting on paired donors, with incorporation or reduction of molecular oxygen, reduced iron-sulfur protein as one donor, and incorporation of one atom of oxygen
